thrombocytopenia
Homo sapiens, GenCC gene-disease validity submissions

Identifier: MONDO:0002049

Genes (4):
- MASTL (microtubule associated serine/threonine kinase like): limited (autosomal dominant, ClinGen) PMID:10891439 PMID:12890928
- MEIS1 (Meis homeobox 1): limited (autosomal dominant, ClinGen) PMID:14713950 PMID:15882575
- NFE2 (nuclear factor, erythroid 2): limited (autosomal recessive, ClinGen) PMID:7774011 PMID:8469283
- TLN1 (talin 1): limited (autosomal dominant, PanelApp Australia) PMID:30888838 PMID:35861643
